Organism: Homo sapiens
Source: GenCC gene-disease validity submissions

Genes (2):
- ATP5PB (ATP synthase peripheral stalk-membrane subunit b): limited (autosomal dominant, PanelApp Australia) PMID:36239646
- ATP5F1B (ATP synthase F1 subunit beta): limited (autosomal dominant, Ambry Genetics)

Disease: hypermetabolism due to uncoupled mitochondrial oxidative phosphorylation 2
Identifier: MONDO:0859302
